Elevated expression in lung cancer (cell line group)
Homo sapiens, Human Protein Atlas

Genes (149):
- CCER2 (coiled-coil glutamate rich protein 2): (cancer enhanced, 7.2 nTPM)
- ACTL7B (actin like 7B): (cancer enriched, 1.0 nTPM)
- FXYD4 (FXYD domain containing ion transport regulator 4): (group enriched, 3.0 nTPM)
- KCNH7 (potassium voltage-gated channel subfamily H member 7): (cancer enhanced, 2.0 nTPM)
- GHRH (growth hormone releasing hormone): (cancer enriched, 28.6 nTPM)
- CDH7 (cadherin 7): (cancer enhanced, 3.3 nTPM)
- POMC (proopiomelanocortin): (cancer enhanced, 2.6 nTPM)
- ATOH7 (atonal bHLH transcription factor 7): (cancer enhanced, 1.0 nTPM)
- ASCL1 (achaete-scute family bHLH transcription factor 1): (group enriched, 99.1 nTPM)
- GRIK3 (glutamate ionotropic receptor kainate type subunit 3): (cancer enhanced, 9.2 nTPM)
- NHLH1 (nescient helix-loop-helix 1): (cancer enhanced, 3.8 nTPM)
- PPBP (pro-platelet basic protein): (group enriched, 3.5 nTPM)
- SPTB (spectrin beta, erythrocytic): (cancer enhanced, 7.9 nTPM)
- CDK5R2 (cyclin dependent kinase 5 regulatory subunit 2): (group enriched, 8.3 nTPM)
- PCSK2 (proprotein convertase subtilisin/kexin type 2): (cancer enhanced, 15.9 nTPM)
- GAD2 (glutamate decarboxylase 2): (cancer enriched, 1.2 nTPM)
- SERTM1 (serine rich and transmembrane domain containing 1): (group enriched, 1.6 nTPM)
- ACTL6B (actin like 6B): (cancer enhanced, 7.5 nTPM)
- INSM1 (INSM transcriptional repressor 1): (group enriched, 56.0 nTPM)
- MUC21 (mucin 21, cell surface associated): (cancer enriched, 2.5 nTPM)
- RNF183 (ring finger protein 183): (cancer enhanced, 2.2 nTPM)
- POU4F3 (POU class 4 homeobox 3): (cancer enriched, 6.0 nTPM)
- CLEC18C (C-type lectin domain family 18 member C): (cancer enriched, 4.9 nTPM)
- KLK12 (kallikrein related peptidase 12): (cancer enhanced, 6.1 nTPM)
- B3GNT6 (UDP-GlcNAc:betaGal beta-1,3-N-acetylglucosaminyltransferase 6): (cancer enhanced, 1.8 nTPM)
- TMEM61 (transmembrane protein 61): (cancer enhanced, 3.4 nTPM)
- SFTPA1 (surfactant protein A1): (cancer enriched, 6.4 nTPM)
- C4BPA (complement component 4 binding protein alpha): (cancer enhanced, 3.9 nTPM)
- VWA5B2 (von Willebrand factor A domain containing 5B2): (cancer enhanced, 5.1 nTPM)
- MYCL (MYCL proto-oncogene, bHLH transcription factor): (cancer enhanced, 54.1 nTPM)
- MS4A15 (membrane spanning 4-domains A15): (cancer enhanced, 2.8 nTPM)
- NKAIN2 (sodium/potassium transporting ATPase interacting 2): (cancer enhanced, 4.2 nTPM)
- SEZ6L (seizure related 6 homolog like): (group enriched, 8.1 nTPM)
- XKR7 (XK related 7): (cancer enhanced, 4.7 nTPM)
- NEUROD2 (neuronal differentiation 2): (cancer enhanced, 1.2 nTPM)
- TAGLN3 (transgelin 3): (cancer enhanced, 31.2 nTPM)
- CACNA1A (calcium voltage-gated channel subunit alpha1 A): (cancer enhanced, 8.4 nTPM)
- AKR1C2 (aldo-keto reductase family 1 member C2): (group enriched, 433.6 nTPM)
- CPLX2 (complexin 2): (cancer enhanced, 44.8 nTPM)
- KIF1A (kinesin family member 1A): (cancer enhanced, 49.1 nTPM)
- DPYSL5 (dihydropyrimidinase like 5): (group enriched, 23.5 nTPM)
- KIF19 (kinesin family member 19): (group enriched, 4.9 nTPM)
- HEPACAM2 (HEPACAM family member 2): (group enriched, 25.6 nTPM)
- LCN15 (lipocalin 15): (group enriched, 5.9 nTPM)
- CRYBA2 (crystallin beta A2): (cancer enhanced, 4.7 nTPM)
- MYO15A (myosin XVA): (cancer enhanced, 1.3 nTPM)
- IMPG2 (interphotoreceptor matrix proteoglycan 2): (group enriched, 1.2 nTPM)
- C12orf56 (chromosome 12 open reading frame 56): (cancer enhanced, 1.3 nTPM)
- ASXL3 (ASXL transcriptional regulator 3): (cancer enhanced, 1.5 nTPM)
- TMEM74 (transmembrane protein 74): (cancer enhanced, 1.2 nTPM)
- CERKL (CERK like autophagy regulator): (cancer enhanced, 5.2 nTPM)
- KCND3 (potassium voltage-gated channel subfamily D member 3): (cancer enhanced, 1.6 nTPM)
- MPPED1 (metallophosphoesterase domain containing 1): (cancer enhanced, 1.3 nTPM)
- OR51E2 (olfactory receptor family 51 subfamily E member 2): (cancer enriched, 7.4 nTPM)
- LHX3 (LIM homeobox 3): (cancer enhanced, 1.2 nTPM)
- FGF14 (fibroblast growth factor 14): (cancer enhanced, 2.2 nTPM)
- IGSF21 (immunoglobin superfamily member 21): (cancer enhanced, 3.4 nTPM)
- SFTA2 (surfactant associated 2): (cancer enhanced, 2.5 nTPM)
- KCNH6 (potassium voltage-gated channel subfamily H member 6): (cancer enhanced, 9.7 nTPM)
- SLC35D3 (solute carrier family 35 member D3): (cancer enhanced, 3.3 nTPM)
- CCN3 (cellular communication network factor 3): (cancer enhanced, 42.6 nTPM)
- GPR12 (G protein-coupled receptor 12): (cancer enhanced, 1.2 nTPM)
- SOX1 (SRY-box transcription factor 1): (group enriched, 5.5 nTPM)
- UGT2A1 (UDP glucuronosyltransferase family 2 member A1 complex locus): (group enriched, 1.0 nTPM)
- CXCL17 (C-X-C motif chemokine ligand 17): (cancer enhanced, 8.6 nTPM)
- NRXN1 (neurexin 1): (cancer enhanced, 4.4 nTPM)
- SEZ6 (seizure related 6 homolog): (cancer enhanced, 13.1 nTPM)
- ST18 (ST18 C2H2C-type zinc finger transcription factor): (cancer enhanced, 5.7 nTPM)
- PCSK1 (proprotein convertase subtilisin/kexin type 1): (cancer enhanced, 27.1 nTPM)
- ATOH1 (atonal bHLH transcription factor 1): (group enriched, 3.7 nTPM)
- AVIL (advillin): (cancer enhanced, 6.6 nTPM)
- TAS2R38 (taste 2 receptor member 38): (cancer enhanced, 1.1 nTPM)
- CFAP61 (cilia and flagella associated protein 61): (cancer enhanced, 2.8 nTPM)
- CLVS1 (clavesin 1): (cancer enhanced, 2.8 nTPM)
- SFTPA2 (surfactant protein A2): (group enriched, 6.8 nTPM)
- CDH22 (cadherin 22): (cancer enhanced, 1.1 nTPM)
- DPP10 (dipeptidyl peptidase like 10): (group enriched, 4.8 nTPM)
- PPP1R17 (protein phosphatase 1 regulatory subunit 17): (cancer enhanced, 9.5 nTPM)
- BTBD17 (BTB domain containing 17): (group enriched, 4.0 nTPM)
- PCP4 (Purkinje cell protein 4): (cancer enhanced, 36.6 nTPM)
- RBFOX1 (RNA binding fox-1 homolog 1): (cancer enhanced, 3.6 nTPM)
- CSN3 (casein kappa): (group enriched, 4.8 nTPM)
- HLA-G (major histocompatibility complex, class I, G): (cancer enhanced, 1.1 nTPM)
- SV2B (synaptic vesicle glycoprotein 2B): (cancer enhanced, 1.0 nTPM)
- DACH2 (dachshund family transcription factor 2): (cancer enhanced, 1.4 nTPM)
- GLYATL3 (glycine-N-acyltransferase like 3): (cancer enhanced, 2.4 nTPM)
- PSD2 (pleckstrin and Sec7 domain containing 2): (cancer enhanced, 2.2 nTPM)
- SERPINB12 (serpin family B member 12): (group enriched, 2.7 nTPM)
- SRL (sarcalumenin): (group enriched, 1.4 nTPM)
- DGKB (diacylglycerol kinase beta): (group enriched, 1.8 nTPM)
- ALKAL1 (ALK and LTK ligand 1): (cancer enhanced, 2.0 nTPM)
- ENSG00000275163: (cancer enhanced, 1.2 nTPM)
- RUNDC3A (RUN domain containing 3A): (group enriched, 12.2 nTPM)
- HRH3 (histamine receptor H3): (group enriched, 5.0 nTPM)
- TCEAL2 (transcription elongation factor A like 2): (cancer enhanced, 8.0 nTPM)
- AKAIN1 (A-kinase anchor inhibitor 1): (cancer enhanced, 2.6 nTPM)
- PEX5L (peroxisomal biogenesis factor 5 like): (cancer enhanced, 6.7 nTPM)
- CLEC18A (C-type lectin domain family 18 member A): (cancer enriched, 3.8 nTPM)
- PLPPR1 (phospholipid phosphatase related 1): (cancer enhanced, 1.1 nTPM)
- LYPD8 (LY6/PLAUR domain containing 8): (group enriched, 1.8 nTPM)
- HPD (4-hydroxyphenylpyruvate dioxygenase): (group enriched, 14.8 nTPM)
- RFX6 (regulatory factor X6): (cancer enhanced, 1.0 nTPM)
- CACNA1E (calcium voltage-gated channel subunit alpha1 E): (cancer enhanced, 2.0 nTPM)
- CHGB (chromogranin B): (group enriched, 63.1 nTPM)
- KCNA1 (potassium voltage-gated channel subfamily A member 1): (cancer enriched, 2.5 nTPM)
- CHRDL2 (chordin like 2): (cancer enhanced, 3.1 nTPM)
- FAM3B (FAM3 metabolism regulating signaling molecule B): (cancer enhanced, 7.7 nTPM)
- NKX2-1 (NK2 homeobox 1): (group enriched, 32.3 nTPM)
- ADGRF5 (adhesion G protein-coupled receptor F5): (cancer enhanced, 11.7 nTPM)
- CA10 (carbonic anhydrase 10 (inactive)): (cancer enhanced, 2.3 nTPM)
- LGSN (lengsin, lens protein with glutamine synthetase domain): (cancer enhanced, 3.2 nTPM)
- HSD17B13 (hydroxysteroid 17-beta dehydrogenase 13): (cancer enhanced, 2.0 nTPM)
- SMIM34 (small integral membrane protein 34): (group enriched, 1.3 nTPM)
- POU2AF2 (POU class 2 homeobox associating factor 2): (cancer enhanced, 5.0 nTPM)
- KCND2 (potassium voltage-gated channel subfamily D member 2): (cancer enhanced, 2.9 nTPM)
- SCGN (secretagogin, EF-hand calcium binding protein): (group enriched, 19.8 nTPM)
- MS4A8 (membrane spanning 4-domains A8): (cancer enriched, 11.2 nTPM)
- HPCA (hippocalcin): (cancer enhanced, 6.4 nTPM)
- STUM (stum, mechanosensory transduction mediator homolog): (cancer enhanced, 1.8 nTPM)
- NELL1 (neural EGFL like 1): (cancer enhanced, 7.7 nTPM)
- GRM4 (glutamate metabotropic receptor 4): (cancer enhanced, 1.3 nTPM)
- BPIFA2 (BPI fold containing family A member 2): (cancer enhanced, 2.8 nTPM)
- DLL4 (delta like canonical Notch ligand 4): (cancer enhanced, 4.7 nTPM)
- CLEC18B (C-type lectin domain family 18 member B): (cancer enhanced, 3.5 nTPM)
- UCN3 (urocortin 3): (group enriched, 3.0 nTPM)
- CELF4 (CUGBP Elav-like family member 4): (cancer enhanced, 7.9 nTPM)
- NAPSA (napsin A aspartic peptidase): (cancer enhanced, 13.4 nTPM)
- OR51E1 (olfactory receptor family 51 subfamily E member 1): (group enriched, 2.5 nTPM)
- VSTM2B (V-set and transmembrane domain containing 2B): (cancer enhanced, 1.5 nTPM)
- GRP (gastrin releasing peptide): (group enriched, 47.9 nTPM)
- NPPA (natriuretic peptide A): (cancer enriched, 7.5 nTPM)
- BMX (BMX non-receptor tyrosine kinase): (group enriched, 4.6 nTPM)
- C2CD4B (C2 calcium dependent domain containing 4B): (cancer enhanced, 1.7 nTPM)
- SCN3A (sodium voltage-gated channel alpha subunit 3): (cancer enhanced, 9.7 nTPM)
- TBXT (T-box transcription factor T): (group enriched, 8.2 nTPM)
- NEUROD4 (neuronal differentiation 4): (group enriched, 1.5 nTPM)
- JAKMIP1 (janus kinase and microtubule interacting protein 1): (group enriched, 3.0 nTPM)
- NOL4 (nucleolar protein 4): (cancer enhanced, 8.6 nTPM)
- POU2F3 (POU class 2 homeobox 3): (cancer enhanced, 5.3 nTPM)
- NGB (neuroglobin): (cancer enhanced, 1.0 nTPM)
- KCNMB2 (potassium calcium-activated channel subfamily M regulatory beta subunit 2): (cancer enhanced, 3.9 nTPM)
- NEUROD1 (neuronal differentiation 1): (cancer enhanced, 18.9 nTPM)
- CLIC6 (CLIC family member 6): (cancer enhanced, 2.8 nTPM)
- KCNF1 (potassium voltage-gated channel modifier subfamily F member 1): (cancer enhanced, 9.0 nTPM)
- LY6H (lymphocyte antigen 6 family member H): (cancer enhanced, 1.3 nTPM)
- CABP7 (calcium binding protein 7): (cancer enhanced, 5.8 nTPM)
- SLC17A6 (solute carrier family 17 member 6): (cancer enhanced, 1.6 nTPM)
- SPINK7 (serine peptidase inhibitor Kazal type 7): (group enriched, 4.7 nTPM)
- KCNB2 (potassium voltage-gated channel subfamily B member 2): (cancer enhanced, 2.8 nTPM)
